Organism: Homo sapiens
Source: Harmonizome dataset NURSA Protein Complexes
Set type: protein complex
Association: protein-protein complex associations by identification of protein in complex recovered using IP-MS
Measurement: protein complex by immuno-precipitation followed by mass spectrometry

Genes (115):
EHD2, RPL19, COMTD1, DDX17, ALYREF, DDX5, ILF3, HSPA6, HNRNPR, PRPF19, RBM7, LOC100130283, RPS8, MTA3, HSPA8, RPS4X, TUBB4B, RPL7A, ZCCHC8, SRP14, SESN1, RBBP7, NOP56, RPL18, HSPA1B,
RPL11, ATRX, TUBB, EXOSC1, EXOSC10, RPL8, TUBB2A, TOP1, DCD, MTREX, VIM, TCOF1, NOP2, CDC5L, RPL13, RFC4, NPM1, STRBP, RRP1, RPLP0, PCMT1, EXOSC7, RPL4, RPL24, EXOSC2,
POLR2E, HSPA5, H1-10, TUBA3E, MKI67, RPL10, DLAT, RPS3, DKC1, EXOSC6, RPL15, TUBA4A, TOP2B, POLR1E, NUMA1, DHX9, GSE1, NUCLEOLIN, RPL29, POLR1G, DCTN2, EXOSC4, HSPA2, RPS3A, HNRNPM,
ILF2, TRIM33, MDC1, RBM39, NDST3, TUBA1C, ZC3H18, H1-6, RPL7, IPO5, RPL3, TOP2A, RPL10A, RPL17, PKD1, HNRNPU, DCTN1, EXOSC9, RPL14, NAT10, DDX27, ACTR1A, POLR1A, GATAD2B, SMARCC1,
H1-2, RUVBL2, PCBP2, DBT, TUBB6, HSPB1, RPL21, SCAF11, DDX21, PRICKLE1, RPL13A, POLDIP3, RPL23A, NOLC1, EXOSC8

Gene set: BL6987 (ZCCHC8)
